nutrient uptake: decreased rate (serine)
Saccharomyces cerevisiae S288C, Saccharomyces Genome Database phenotype annotations

Parent terms: is a nutrient uptake: decreased rate

Genes whose perturbation gives this phenotype (2):
- GAP1 (amino acid permease GAP1): null, classical genetics, drastic reduction in the update rate PMID:9409822
- SEC13 (GTPase-activating protein SEC13): conditional, classical genetics, permissive temperature (24°C), rate of update decreased by 30-fold PMID:9409822
